African swine fever virus tick/South Africa/Pretoriuskop Pr4/1996: curated Gene Ontology annotations
Source: UniProt-GOA
Evidence codes: ISS sequence or structural similarity

ATP hydrolysis activity (molecular function, GO:0016887)
- Pret-118 (Early transcription factor large subunit homolog): enables, ISS

DNA polymerase activity (molecular function, GO:0034061)
- Pret-109 (Repair DNA polymerase X): enables, ISS

diphosphoinositol-polyphosphate diphosphatase activity (molecular function, GO:0008486)
- Pret-114 (mRNA-decapping protein g5R): enables, ISS

mRNA 5'-triphosphate monophosphatase activity (molecular function, GO:0140818)
- Pret-113 (mRNA-capping enzyme): enables, ISS

ubiquitin conjugating enzyme activity (molecular function, GO:0061631)
- UBC (Ubiquitin-conjugating enzyme E2): enables, ISS

host cell Golgi apparatus (cellular component, GO:0044177)
- Pret-070 (CD2 homolog): located in, ISS

host cell cytoplasm (cellular component, GO:0030430)
- Pret-105 (Phosphoprotein p30): located in, ISS
- Pret-037 (Protein MGF 360-14L): located in, ISS
- Pret-091 (Protein B602L): located in, ISS
- UBC: located in, ISS
- Pret-054 (Structural protein A137R): located in, ISS
- Pret-146 (Probable AP endonuclease): located in, ISS
- Pret-060 (Uncharacterized protein K205R): located in, ISS
- Pret-046 (Inhibitor of apoptosis protein): located in, ISS
- Pret-124 (DNA topoisomerase 2): located in, ISS
- Pret-143 (Deoxyuridine 5'-triphosphate nucleotidohydrolase): located in, ISS
- Pret-072 (Minor capsid protein M1249L): located in, ISS
- Pret-128 (Protein H339R): located in, ISS
- Pret-043 (Protein MGF 505-7R): located in, ISS
- Pret-005 (Protein L83L): located in, ISS
- A238L (IkB-like protein): located in, ISS
- Pret-123 (SUMO-1 cysteine protease S273R): located in, ISS
- Pret-121 (Protein D345L): located in, ISS
- Pret-031 (Protein MGF 360-9L): located in, ISS

host cell endoplasmic reticulum (cellular component, GO:0044165)
- Pret-148 (Host translation inhibitor E66L): located in, ISS
- Pret-053 (Apoptosis regulator Bcl-2 homolog): located in, ISS

host cell endoplasmic reticulum lumen (cellular component, GO:0044166)
- Pret-015 (Protein MGF 110-6L): located in, ISS

host cell endoplasmic reticulum membrane (cellular component, GO:0044167)
- Pret-119 (Minor capsid protein p17): located in, ISS
- Pret-154 (Transmembrane protein I329L): located in, ISS
- Pret-138 (Inner membrane protein p54): located in, ISS
- Pret-069 (Lectin-like protein EP153R): located in, ISS

host cell endoplasmic reticulum-Golgi intermediate compartment (cellular component, GO:0044172)
- Pret-011 (Protein MGF 110-4L): located in, ISS

host cell membrane (cellular component, GO:0033644)
- Pret-144 (Inner membrane protein pE248R): located in, ISS
- Pret-070: located in, ISS

host cell mitochondrion (cellular component, GO:0033650)
- Pret-053: located in, ISS

host cell nucleus (cellular component, GO:0042025)
- Pret-105: located in, ISS
- UBC: located in, ISS
- Pret-146: located in, ISS
- Pret-128: located in, ISS
- Pret-104 (Polyprotein pp220): located in, ISS
- A238L: located in, ISS

host cell plasma membrane (cellular component, GO:0020002)
- Pret-004 (Inner membrane protein p22): located in, ISS

host cell rough endoplasmic reticulum (cellular component, GO:0044168)
- Pret-114: located in, ISS

virion membrane (cellular component, GO:0055036)
- Pret-119: located in, ISS
- Pret-142 (Inner membrane protein E199L): located in, ISS
- Pret-144: located in, ISS
- Pret-066 (Transmembrane protein EP84R): located in, ISS
- Pret-110 (Inner membrane protein p12): located in, ISS
- Pret-004: located in, ISS
- Pret-070: located in, ISS
- Pret-138: located in, ISS
- Pret-129 (Inner membrane protein H108R): located in, ISS
